hepatic necrosis
Mus musculus (genes given as human orthologs), Harmonizome dataset MPO Gene-Phenotype Associations

The presence of necrosis affecting the liver. (Human Phenotype Ontology, HP_0002605)

Link: http://www.informatics.jax.org/searches/Phat.cgi?id=MP:0001654
Set type: phenotype
Association: gene-phenotype associations from phenotyping studies of knockout mice
Measurement: association by various assays depending on phenotype

Genes (64):
- PROS1 (protein S)
- PTPN11 (protein tyrosine phosphatase non-receptor type 11)
- MME (membrane metalloendopeptidase)
- FASLG (Fas ligand)
- PLG (plasminogen)
- CXCL12 (C-X-C motif chemokine ligand 12)
- MTF1 (metal regulatory transcription factor 1)
- SCG5 (secretogranin V)
- ABCB4 (ATP binding cassette subfamily B member 4)
- RHBDD3 (rhomboid domain containing 3)
- SPTA1 (spectrin alpha, erythrocytic 1)
- JUN (Jun proto-oncogene, AP-1 transcription factor subunit)
- CCR2 (C-C motif chemokine receptor 2)
- NF1 (neurofibromin 1)
- FGA (fibrinogen alpha chain)
- CLCA2 (chloride channel accessory 2)
- TGFB1 (transforming growth factor beta 1)
- TIMP3 (TIMP metallopeptidase inhibitor 3)
- KRT8 (keratin 8)
- JARID2 (jumonji and AT-rich interaction domain containing 2)
- TLR4 (toll like receptor 4)
- PKHD1 (PKHD1 ciliary IPT domain containing fibrocystin/polyductin)
- IL22 (interleukin 22)
- SPTB (spectrin beta, erythrocytic)
- C5AR2 (complement C5a receptor 2)
- GSTZ1 (glutathione S-transferase zeta 1)
- ITGB3 (integrin subunit beta 3)
- C3 (complement C3)
- SERPINC1 (serpin family C member 1)
- IL6 (interleukin 6)
- PROC (protein C, inactivator of coagulation factors Va and VIIIa)
- RELA (RELA proto-oncogene, NF-kB subunit)
- PIK3R1 (phosphoinositide-3-kinase regulatory subunit 1)
- MEG3 (maternally expressed 3)
- BUB1 (BUB1 mitotic checkpoint serine/threonine kinase)
- PAFAH2 (platelet activating factor acetylhydrolase 2)
- IFNG (interferon gamma)
- FKBP1A (FKBP prolyl isomerase 1A)
- IL27RA (interleukin 27 receptor subunit alpha)
- FOXP3 (forkhead box P3)
- SLC26A1 (solute carrier family 26 member 1)
- LIF (LIF interleukin 6 family cytokine)
- MST1R (macrophage stimulating 1 receptor)
- SLC19A3 (solute carrier family 19 member 3)
- TREX1 (three prime repair exonuclease 1)
- NR1H4 (nuclear receptor subfamily 1 group H member 4)
- CHD2 (chromodomain helicase DNA binding protein 2)
- FLNA (filamin A)
- SOCS1 (suppressor of cytokine signaling 1)
- G6PC1 (glucose-6-phosphatase catalytic subunit 1)
- SELP (selectin P)
- FAS (Fas cell surface death receptor)
- ADA (adenosine deaminase)
- AMACR (alpha-methylacyl-CoA racemase)
- AGA (aspartylglucosaminidase)
- IKZF1 (IKAROS family zinc finger 1)
- UNC93B1 (unc-93B1 regulator of TLR signaling)
- STAT1 (signal transducer and activator of transcription 1)
- GIMAP1-GIMAP5 (GIMAP1-GIMAP5 readthrough)
- RC3H1 (ring finger and CCCH-type domains 1)
- GNMT (glycine N-methyltransferase)
- INHA (inhibin subunit alpha)
- IGFBP1 (insulin like growth factor binding protein 1)
- A2M (alpha-2-macroglobulin)
